# triglyceride homeostasis

Organism: Sus scrofa
Source: Gene Ontology annotations
Aspect: biological process
Evidence codes: IBA biological aspect of ancestor; IEA electronic annotation

Any process involved in the maintenance of an internal steady state of triglyceride within an organism or cell.

Genes annotated directly (1):
- PLA2G12B (phospholipase A2 group XIIB): involved in, IBA

Genes annotated directly: involved in, IBA; IEA (5):
ANGPTL3, ANGPTL4, APOC3, APOC4, GPIHBP1

Genes annotated directly: involved in, IEA (16):
- MTLN (mitoregulin)
- SCARB1 (scavenger receptor class B member 1)
- NR1H4 (nuclear receptor subfamily 1 group H member 4)
- MED13 (mediator complex subunit 13)
- NR1H3 (nuclear receptor subfamily 1 group H member 3)
- APOE (apolipoprotein E)
- LIPC (lipase C, hepatic type)
- HNF4A (hepatocyte nuclear factor 4 alpha)
- OSBPL11 (oxysterol binding protein like 11)
- IL18 (interleukin 18)
- ANGPTL8 (angiopoietin like 8)
- PNPLA8 (patatin like phospholipase domain containing 8)
- LPL (lipoprotein lipase)
- FBN1 (fibrillin 1)
- OSBPL8 (oxysterol binding protein like 8)
- APOA5 (apolipoprotein A5)

Further genes annotated to more specific terms (4):
FITM2 FUNDC2 LDAH PNPLA2

Identifier: GO:0070328
Synonyms: triacylglycerol homeostasis
Parent terms: is a acylglycerol homeostasis
Child terms with annotated genes: intracellular triglyceride homeostasis (5)
